# immunodeficiency 55

Organism: Caenorhabditis elegans
Source: Alliance of Genome Resources disease annotations
Evidence codes: IEA electronic annotation

A combined immunodeficiency characterized by intrauterine growth retardation and a defect in DNA replication causing impaired immune cell differentiation in the bone marrow resulting in natural killer cell deficiency and chronic neutropenia that has material basis in homozygous or compound heterozygous mutation in the GINS1 gene on chromosome 20p11.21.

Associated genes (1):
- psf-1 (putative DNA replication complex GINS protein PSF1): implicated via orthology, IEA based on GINS1 (Hsa)

Identifier: DOID:0111993
Synonyms: combined immunodeficiency due to GINS1 deficiency; IMD55
Parent terms: is a autosomal recessive disease; is a combined immunodeficiency
